regulation of heart growth (GO:0060420)
Danio rerio, FishEnrichr library GO Biological Process GeneRIF Predicted zscore

Set type: genes predicted for the term from their co-expression with genes already linked to it

Genes (92):
- tbx20 (T-box transcription factor 20)
- vclb (vinculin b)
- fgfrl1a (fibroblast growth factor receptor like 1a)
- smyd1b (SET and MYND domain containing 1b)
- heg1 (heart development protein with EGF like domains 1)
- jam3b (junctional adhesion molecule 3b)
- aqp8a.1 (aquaporin 8a, tandem duplicate 1)
- unc45b (unc-45 myosin chaperone B)
- tpm4a (tropomyosin 4a)
- vdac2 (voltage-dependent anion channel 2)
- gas6 (growth arrest specific 6)
- naca (nascent polypeptide associated complex subunit alpha)
- actn2b (actinin, alpha 2b)
- vgll4b (vestigial-like family member 4b)
- popdc2 (popeye domain cAMP effector 2)
- nppa (natriuretic peptide A)
- kcnh6a (potassium voltage-gated channel subfamily H member 6a)
- rpl22 (ribosomal protein L22)
- tfap2a (transcription factor AP-2 alpha)
- efnb2b (ephrin B2b)
- frem1b (Fras1 related extracellular matrix 1b)
- lrrc39 (leucine rich repeat containing 39)
- rnf207b (ring finger protein 207b)
- dtnba (dystrobrevin, beta a)
- yap1 (Yes1 associated transcriptional regulator)
- trpv4 (transient receptor potential cation channel, subfamily V, member 4)
- notch1b (notch receptor 1b)
- ybx1 (Y box binding protein 1)
- six3b (SIX homeobox 3b)
- uqcrb (ubiquinol-cytochrome c reductase binding protein)
- rock2a (rho-associated, coiled-coil containing protein kinase 2a)
- wnt5b (wingless-type MMTV integration site family, member 5b)
- cdh5 (cadherin 5)
- hspb7 (heat shock protein family B (small) member 7)
- nppb (natriuretic peptide B)
- ednraa (endothelin receptor type Aa)
- foxc1a (forkhead box C1a)
- actc2 (actin, alpha, cardiac muscle 2)
- srgap2 (SLIT-ROBO Rho GTPase activating protein 2)
- zeb1b (zinc finger E-box binding homeobox 1b)
- cdh2 (cadherin 2, type 1, N-cadherin (neuronal))
- trim63a (tripartite motif containing 63a)
- lamb1a (laminin subunit beta 1a)
- plod1a (procollagen-lysine, 2-oxoglutarate 5-dioxygenase 1a)
- ldb3a (LIM domain binding 3a)
- hspb11 (heat shock protein, alpha-crystallin-related, b11)
- rbm24a (RNA binding motif protein 24a)
- akt2 (AKT serine/threonine kinase 2)
- mef2ca (myocyte enhancer factor 2ca)
- bmp10 (bone morphogenetic protein 10)
- meox1 (mesenchyme homeobox 1)
- mical2a (microtubule associated monooxygenase, calponin and LIM domain containing 2a)
- gnrh3 (gonadotropin-releasing hormone 3)
- rax (retina and anterior neural fold homeobox)
- fgf3 (fibroblast growth factor 3)
- myo1cb (myosin Ic, paralog b)
- amotl2a (angiomotin like 2a)
- dlx3b (distal-less homeobox 3b)
- mcamb (melanoma cell adhesion molecule b)
- popdc1 (popeye domain cAMP effector 1)
- gata6 (GATA binding protein 6)
- net1 (neuroepithelial cell transforming 1)
- tgfb3 (transforming growth factor, beta 3)
- rps19 (ribosomal protein S19)
- sulf1 (sulfatase 1)
- meis1b (Meis homeobox 1 b)
- tnnt2a (troponin T type 2a (cardiac))
- gata5 (GATA binding protein 5)
- wls (Wnt ligand secretion mediator)
- sec31a (SEC31 homolog A, COPII coat complex component)
- tmem88a (transmembrane protein 88 a)
- cav1 (caveolin 1)
- ism1 (isthmin 1)
- myo18ab (myosin XVIIIA b)
- ephb4a (eph receptor B4a)
- myf5 (myogenic factor 5)
- fzd2 (frizzled class receptor 2)
- slit3 (slit homolog 3 (Drosophila))
- col18a1a (collagen type XVIII alpha 1 chain a)
- alcama (activated leukocyte cell adhesion molecule a)
- kdr (kinase insert domain receptor (a type III receptor tyrosine kinase))
- selenon (selenoprotein N)
- msrb3 (methionine sulfoxide reductase B3)
- rpl36 (ribosomal protein L36)
- smad1 (SMAD family member 1)
- inppl1a (inositol polyphosphate phosphatase like 1a)
- macf1a (microtubule actin crosslinking factor 1a)
- ewsr1a (EWS RNA binding protein 1a)
- ppp2r3a (protein phosphatase 2, regulatory subunit B'', alpha)
- gata4 (GATA binding protein 4)
- krt8 (keratin 8)
- myh10 (myosin, heavy chain 10, non-muscle)
